Gene list: Abnormality Of The Ankles
Species: Homo sapiens
Database: Harmonizome dataset DisGeNET Gene-Disease Associations
Link: https://www.disgenet.org/browser/0/1/0/C4025660
Set type: disease
Association: gene-disease associations curated from genetic association studies
Measurement: genetic association by data aggregation from genome-wide association and other genetic association studies

Genes (17):
- ALS2 (alsin Rho guanine nucleotide exchange factor ALS2)
- TBL2 (transducin beta like 2)
- GDF5 (growth differentiation factor 5)
- RFC2 (replication factor C subunit 2)
- PSMD12 (proteasome 26S subunit, non-ATPase 12)
- LIMK1 (LIM domain kinase 1)
- BPTF (bromodomain PHD finger transcription factor)
- SCN9A (sodium voltage-gated channel alpha subunit 9)
- KIF1A (kinesin family member 1A)
- GTF2IRD1 (GTF2I repeat domain containing 1)
- RETREG1 (reticulophagy regulator 1)
- CLIP2 (CAP-Gly domain containing linker protein 2)
- BAZ1B (bromodomain adjacent to zinc finger domain 1B)
- GTF2I (general transcription factor IIi)
- NOG (noggin)
- ELN (elastin)
- WNK1 (WNK lysine deficient protein kinase 1)
